Ganglioside GD1b (d18:1/24:0)
Homo sapiens, Harmonizome dataset HMDB Metabolites of Enzymes

Link: http://www.hmdb.ca/metabolites/HMDB11832
Set type: metabolite
Association: protein-metabolite associations by manual literature curation
Measurement: association by literature curation

Genes (39):
PIGV, PIGC, CPTP, CD1C, CD1D, PIGT, PIGL, PIGO, PIGA, GM2A, PIGS, PIGZ, CD1E, GLTPD2, CD1A, NPC2, PIGN, PIGW, PIGG, PIGX, CD1B, LBP, B3GALT5, GBA2, GPAA1,
PIGF, GBGT1, PLEKHA8P1, PIGY, PIGK, PIGQ, PIGH, GLTP, PIGB, B3GNT5, PIGM, PIGU, PIGP, PLEKHA8
